Phenotype: normal protein localization to chromatin during cellular response to oxidative stress
Species: Schizosaccharomyces pombe
Database: PomBase single-locus phenotype annotations
Description: A cell phenotype observed in the vegetative growth phase of the life cycle in which the localization of a protein to chromatin is normal (i.e. indistinguishable from wild type) when the cell is subject to oxidative stress.
Identifier: FYPO:0007619
Synonyms: normal protein localisation to chromatin during cellular response to oxidative stress; normal protein localization to chromatin during cellular response to oxidative stress during vegetative growth; normal protein localization to chromatin during oxidative stress response
Parent terms: is a normal protein localization to chromatin during vegetative growth

Genes whose perturbation gives this phenotype (1):
- pin1 (peptidyl-prolyl cis-trans isomerase Pin1): pin1delta (deletion, cell growth assay) PMID:33410907
